POU4F1 (POU class 4 homeobox 1)
Homo sapiens, ChEA3 tissue library, lung

Content: genes co-expressed with the factor in samples of this tissue

Co-expressed genes (300):
GNG13 RP11-1109M24.7 HTR3E DPYSL5 CPLX3 DRD2 MTCO2P12 RP1-302G2.5 AC152010.1 HMX2 FEZF1 OGDHL RP11-555K2.2 MYBPC2 ANO7 PIMREG KCNA2 CTNNA2 PSD2 CDK5R2 POU2AF2 SLC18A3 SCRT2 AASDHPPT AZGP1P1
HMX3 SOBP HRH3 RGS13 SH2D6 AP006294.2 CCDC92B CHAT RSPO4 SEPTIN3 RCOR2 PDZD4 NCAM1 B4GALNT4 HS6ST3 KCNJ4 IGSF21 LZTS1 KCNH2 TFDP1 PDE2A XKR7 SLIT1 BRSK2 DLAT
STMN3 RAB39A ATG5 RP11-548K12.9 COL9A3 OLIG1 RBM38 KCNC1 RP4-604G5.3 CRMP1 SLC8A2 ACTL6B LRRC56 NEFH GPC2 HPCA GJC3 MYT1 LRRC14B KCNQ4 CNPY1 FAM222A SYNDIG1 KIF1A TMEM151B
PRAME HOXC4 MARCKSL1 CCDC188 DPYSL3 COL11A2 DLGAP3 RBFOX1 TMEM74 MPP2 POU2F3 EMILIN3 NOXO1 PDSS2 NXPH4 PDIA2 ARNT2 LOC102724560 NCAN EN2 NKAIN1 FAM90A8 DSCAML1 SYT7 ESPN
MAPK8IP2 LYPLA1 RP3-359N14.1 NYAP1 RASD2 ISM2 SEMA6C CNIH2 TSPOAP1 SCRT1 MAPK8IP1 L1CAM IL17RB GAL3ST3 HEPACAM2 CELSR3 EFNA3 TMPRSS5 PLEKHG5 CAMKV GPR6 TMEM121B MAGEA9B FAT3 ARHGEF19
SPINDOC RP11-635O16.1 OVOL3 UBE2QL1 HES6 BRSK1 RP11-834C11.12 SPSB4 AVIL PSD RTN4R ANKRD13B DGKI SAP25 DGKZ ZBTB12 CACNA1B MEX3A RAC3 LARGE2 RIMBP2 CHRNB2 ADORA1 NKAPD1 TMEM198
INA ASCL2 SNRNP200 VSTM2B NKX2-4 USP28 CENPV TRPM5 RPL5P19 ATP8A2 CYP4F27P WSCD1 GRM2 HOXA10 BMP7 RIMS3 CBLN1 TLX1 CALHM1 ASPNAT NRXN2 LMAN1L SRPK3 CDC25B OLIG2
HOXD3 JAG2 RUNDC3A SCAMP5 MT1G RASSF6 MSANTD4 PGBD4P5 MCF2L CRHR1 KIF5A FAM78B RP11-497H16.8 PODXL2 MYC FAR2P4 BMX MNX1 CPLX1 CUL4A UNC13A PITRM1 HCN4 GPR12 RP11-169D4.4
FBXO41 LSM14B FOXN4 PLEKHB1 CBFA2T3 AVPR2 CDH22 ADGRB2 TMEM179 CKB DNAJC6 WNK2 MT3 MAGEA12 LINGO1 KCNH3 FNDC5 SCG3 CLPSL2 CRACD CNP HDAC2 GOLGA7B QRSL1 KMT5C
GDF1 RIPPLY2 PLEKHG4B PRR36 IGKV2OR2-10 CBFA2T2 ZDHHC8BP SOX9 MACROD1 NHLH1 KCNQ2 TUBB2B APBA2 SS18L1 FOXO6 CNR1 TUBA1A HGFAC EFHD1 ZW10 TFAP2E HOXC5 OR14A16 DLL3 TMEM178B
HOXC9 KLHDC8A KIF5C CELF3 CAMKK1 NTN3 TMPRSS6 BSN CCDC14 SNAP25 MAZ SLC67A1 NRTN RP11-566K11.2 SLC29A1 ATOH1 TAMALIN HMGB1P1 CHRM4 IGLV11-55 LHFPL4 ST8SIA3 ACKR3 ONECUT2 PLCXD3
PLEKHA6 SPIB RTN3 HOXA9 BTBD17 NAA40 AZGP1 MAGEA6 SSRP1 USP41P SOWAHA CBX2 IGSF9B FBLL1 NELFCD MTCL3 NCOA6 ACAP3 HCN3 RP11-521C10.1 GIT1 BAHCC1 EPOP MAGEA2 GNAS
